Organism: Xenopus laevis
Source: Gene Ontology annotations
Aspect: biological process
Evidence codes: ISS sequence or structural similarity

Genes annotated directly (1):
- tmem147.S (transmembrane protein 147 S homeolog): acts upstream of or within, ISS

GO term: protein localization to nuclear inner membrane
A process in which a protein is transported to, or maintained in, a location within the nuclear inner membrane.
Identifier: GO:0036228
Parent terms: is a protein localization to membrane; is a protein localization to nuclear envelope
